Set: SOX2
Species: Homo sapiens
Database: Harmonizome dataset JASPAR Predicted Human Transcription Factor Targets 2025
Description: SRY (sex determining region Y)-box 2. This intronless gene encodes a member of the SRY-related HMG-box (SOX) family of transcription factors involved in the regulation of embryonic development and in the determination of cell fate. The product of this gene is required for stem-cell maintenance in the central nervous system, and also regulates gene expression in the stomach. Mutations in this gene have been associated with optic nerve hypoplasia and with syndromic microphthalmia, a severe form of structural eye malformation. This gene lies within an intron of another gene called SOX2 overlapping transcript (SOX2OT). [provided by RefSeq, Jul 2008] (NCBI Entrez Gene Database, 6657)
Link: https://ncbi.nlm.nih.gov/gene/6657
Set type: transcription factor
Association: target gene-transcription factor associations predicted using known transcription factor binding site motifs
Measurement: association by computational motif search

Genes (1722):
H3C7, H4C15, EHF, SCGB1A1, CT45A8, ARPC4-TTLL3, SHF, SLC35A2, MOGAT2, CD1C, TNFSF13B, SYNGAP1, UQCC3, NLRP4, KCTD18, SPANXA2, BMX, OR51F1, GP2, GPRASP1, ACTN2, PTPRF, CDC42EP3, MMP7, LYZL6,
KRTAP20-3, ANTXR1, GEMIN4, LMOD1, TINAGL1, KRTAP19-6, CRISP1, SLC38A1, CCDC66, TIGD1, EIF4E2, FXYD6-FXYD2, WBP11, EIF3F, SELENOP, OR10V1, IRF1, LHFPL7, CLDN20, KRTAP11-1, HSPA4L, MSANTD3-TMEFF1, HOOK2, ZNF561, PLPPR2,
ETDC, PRL, TBC1D17, PMF1-BGLAP, TNFRSF13B, PRPF38A, CT45A7, SPDYE8, IL9R, HSFY2, TUBG2, CLCA4, SMIM10L2B, TVP23C-CDRT4, SSBP1, GPR42, CMC4, INSIG1, ECRG4, DSG4, P4HA3, RBMXL2, PRR23D2, FMC1-LUC7L2, FOLR3,
CLEC1B, MYOM3, OR13C2, EPC1, GLYAT, GMNC, OR4C13, RPS27A, MRNIP, CD84, POLR2H, THSD4, C4BPA, OR6X1, CIMIP1, RBMX, ELMO2, SDC2, IQCK, TAAR8, KLRC4, DCPS, IL25, UBXN10, TMEM89,
H2AL3, LRP12, CASD1, STRIP1, CHST11, ANGEL1, VWA2, GRIPAP1, POU5F1B, BPNT1, KRTAP9-1, PLSCR2, CARD14, OR4L1, FLACC1, LILRB1, HMSD, SNRNP27, PYROXD1, COQ9, CIAPIN1, MT1F, OR5M11, CASP8, IL32,
PHGDH, LACC1, OR52B4, PAMR1, CLRN1, NRSN2, SSB, PCDHB11, HMHB1, GCNT2, KAT7, YWHAG, ZSCAN2, AGA, PCSK1, SPRY3, GLMN, SEC22B, H2BC4, SERPINA9, BLNK, TRPV1, NPY4R2, DUT-AS1, TSKU,
CATSPER2, MRAP, OR8I2, CALHM5, FFAR2, MRPL37, PPARGC1A, SELE, NCAN, OR51A2, RGL4, SPMIP11, IGSF1, DYNAP, GRAPL, VEPH1, PROC, HMGXB3, CD82, CT45A10, FAM25G, MPIG6B, ZP4, MMACHC, TCF20,
ATAT1, CAPN13, FAM81B, OR52B2, MYT1L, DLC1, MOGAT1, CHRNA1, KRTAP6-3, ITIH4, CFAP36, SLC5A4, SOX6, CR1, TRAPPC2, OFD1, RALYL, VWF, OR7E24, RFPL4B, KCNN4, CRTAM, SSX4, CEBPZOS, INSYN2B,
SCAP, ZNF518A, NOPCHAP1, GOLGA1, PCDHGA10, SERPINE3, MAP4K2, CABP5, CYP2C8, ACP4, TXNDC2, NBPF6, ARHGEF39, CBX2, OR4A5, PTPRZ1, CNBD1, DIDO1, PATE1, AKR1C4, MED23, ENPP3, HADHB, CABS1, TAS2R9,
LMNTD1, DLEC1, OR8G5, LMO3, OR8U3, VRK1, OR5I1, HLTF, KRTAP13-3, OR1N1, ARMCX5, PRRG1, LIPM, ZCCHC18, YPEL4, VGLL1, TSEN2, OR5M9, NXPE4, UBC, CAV2, ZNF560, UGT3A1, OR5B2, PSMD1,
FAM110B, GPR150, PELI3, ODF1, CRIPTO3, OR6K2, OR2L5, COX7A2, MFAP3L, ANKFY1, CPB2, BSCL2, SOWAHD, CEACAM18, CRYGS, KCNJ1, SNRPD2, SPANXN3, BCHE, EPN2, ZNF765, KRABD4, DHDDS, ZDHHC8, OR6S1,
OR6M1, ABCB11, ZNF155, SPRR3, OR5H15, LRRFIP2, SLC26A3, PINX1, OR10J5, MRGPRX1, AFF1, ZSCAN5A, OR4A15, SLC16A7, ARRDC4, DDX53, MYRIP, TMOD4, OVGP1, QRSL1, RTN4IP1, PRKAR1A, ATAD5, LRRC74A, KRT84,
BANF2, GRIK5, TAS2R20, SEC24D, COL17A1, DNTT, PLEKHM3, XAF1, APOBEC3A_B, PLGLB2, ASB17, STMN1, KRTAP3-1, KLRC3, CCAR1, MED12, TRAPPC3, OR1S2, TM4SF18, SLC35G3, OR4C45, BRIP1, SNTN, ZNF286A, HTR2B,
CR2, H2AC11, OR51Q1, DCBLD1, GSTCD, ZFAND6, OR6T1, SLAMF7, SP8, ST6GALNAC1, CRYBA1, HSDL2, LELP1, WDR11, GASK1B, ZNF655, ENPP2, AADACL2, SPATA7, EFCAB10, ERBIN, CCNB3, TAF13, IQCF3, DSG3,
TEDDM1, OR2T5, AKAP17A, JPT1, OR51L1, TRIM23, OR11L1, BTG2, TRHDE, ERLN, OR2A4, CC2D2B, CDY1, CDY2A, MTM1, ADD1, SLC16A10, VEZT, CHD9NB, OR13C5, SNX6, RAP1B, FGF17, OR5K3, P3H1,
CCT8L2, HLA-A, FLG2, PRKD2, IFNA2, NCR1, CDK8, OR2T35, ABCB1, FKBP1C, SPACA5B, CCNG2, PKN2, ING1, SLITRK4, MGAM2, LCE3C, STK32B, FGD6, CRY2, RPL36AL, SLC7A13, HLA-DRB1, POLR3C, CCNY,
OR10AD1, NUDT10, CLCNKB, R3HCC1, TMEM186, HMCN2, OR6Y1, PCDHA1, IL13RA2, OR10G3, FUT8, SMIM9, TRPC6, WDR64, CDH15, SPANXN4, GGCT, NOD1, CAPNS2, TAS1R2, SHBG, MYH2, KCNE2, CLDN5, STH,
TMEM144, RNF122, CHRNA6, RFC5, SLPI, NSRP1, TADA3, TMSB15B, LIMS3, NDUFC2, KCTD14, YJU2B, STEAP2, RBL2, TMEM106C, SERPINB8, DYDC2, PZP, CD4, STPG4, ZNF185, ETS1, PPM1A, PHF14, MINDY4,
PPP1R2C, RBM22, OR13C8, LRRC3B, SAMD7, IRAG1, KRT83, PLAAT5, PCDHGB3, PADI4, HOMER2, UNC50, MINDY4B, VN1R4, PLPP6, BCS1L, ZC2HC1B, ADD3, CFAP107, SLCO1B3-SLCO1B7, PSKH2, HMBOX1, ITGB1BP2, COX20, KCTD17,
SMOX, MYOZ1, UNC93A, KRT12, CD1E, CLCA1, MPL, CCDC88C, WSB1, KRTAP5-2, ZNF609, GZMB, SPEM1, NEIL3, KIF3B, MAGEB6, MRPL11, PKD1L2, DSPP, ERVV-2, PCNX4, TOMM7, MRAP2, POF1B, KCNH8,
CLVS1, CADM4, DLGAP3, XCL1, RGS22, MYPOP, CIMAP3, RBP3, CENPK, PPWD1, CHRFAM7A, GRIA1, RGPD4, STX3, ZCCHC3, HNF1A, DHX34, NKAPL, CDC42EP1, BUB1B-PAK6, ZNF574, ETDB, ETV1, UBA6, LINC02610,
WSB2, CPT2, SRPK1, TEX35, PSMF1, PDGFRA, TUBGCP4, AFF3, TRIM60, SLC17A4, CEP89, KCNMB3, HIGD1B, USP33, LRP5, HYAL2, RPS6KA6, SLC27A5, ADTRP, APLP1, PDK4, ING4, ZC3H4, GPBP1L1, RPL11,
TEX26, SMIM31, HHLA1, CORO7-PAM16, SYTL5, CAMK2B, IL7R, TBC1D3, TBC1D3G, TBC1D3I, RTL1, FCHO2, TMEM101, KANK1, ZNF547, TSPY10, REG1B, ZNF677, AP1S2, GGACT, PTPRK, GIMAP4, GPX6, ZNF487, UMPS,
ADIPOR2, FCGR3B, GMIP, NELL2, RANBP17, TECRL, NPS, FAM227A, CBY1, BAALC, YY2, EXTL3, GINM1, OR4C12, SPANXA1, SPANXD, HCAR1, TACR1, SAP30, LDLR, KRTAP25-1, MROH2B, MSANTD4, LGALS3, RPAP1,
SPEM2, MAB21L2, AAMDC, PRR5L, BRF2, JCAD, PATE4, HTN1, ZP2, HTN3, KRTAP5-4, MS4A3, RBL1, ADORA3, SDCCAG8, HTR1E, SMAD1, ATL1, LRRC66, NBPF19, NPIPB3, NPIPB4, MPV17, CLCA2, SLC2A11,
OR4S1, PPP3R1, CHST13, LAG3, FAM174A, HTR3E, OR6C70, NFE2L3, KDM4E, H2BW1, FCAR, CHI3L1, PRKAB1, OR4F17, SH2D3C, MEF2A, TSACC, WDR76, CIMIP7, ARL2BP, DUSP28, MYG1, KRTAP9-6, PCDHGB4, SMIM20,
LIN28B, OPN1MW3, SETDB2, ATP11C, OR2T2, PALLD, ZNF679, HBQ1, HAPLN2, TEAD3, ADGRF5, KRTAP5-3, OR5P3, SCPEP1, ZSCAN16, SMARCAL1, PDAP1, BUD31, RSPH9, AREG, TMEM236, CCNJ, ANXA1, GLCE, PGBD1,
RNLS, CLIC5, MTCL3, CLK4, ADAMTS19, EYS, GGTLC2, CD320, SLC10A6, DTX4, KLHL12, GPC2, KRTAP19-8, STAG3, SLC35G6, FCRLB, CCL18, ABCF1, SERINC3, NDNF, NSUN3, ROCK2, RASSF4, SLC22A10, GDF9,
SERPING1, ZNF606, MYADML2, MS4A7, MS4A14, ARHGEF19, HES5, OPN5, FTHL17, VRK2, FCGBP, OR4A16, MRPL19, ERAP2, NME5, BTBD17, BCL11B, SLC29A4, CCDC188, MAGEA11, RHBDD1, REC8, AGO1, CD3E, ZNF35,
OR12D3, MOCS2, UQCRC2, OR51B4, DORIP1, OR2C3, EPX, TSC22D2, ACOD1, DCAF4L1, PHACTR2, AGXT2, PPY, PPFIA2, ZCCHC9, MLLT10, PYDC2, ARMC3, OR2A42, DHRS7C, GUCY1A1, FCGR2B, FCGR2C, LSM14A, FAM178B,
ZNF684, PRIMPOL, LAPTM4B, DDX23, CASP2, FBXO40, BUB3, WFDC12, OR1M1, PRKG2, EDDM3A, MRTFB, ANGPTL8, LOC124905743, IRAK1BP1, LHX1, ANAPC7, GCSAML, SGPP2, QPCTL, DAPK2, LSM4, TCEANC2, DNAJB8, ABHD12B,
CDH10, CRYBB2, SULT1C3, MMRN1, BNIPL, ADRM1, ABHD4, EEF1AKMT3, GSDMB, TUBB8, TEX53, SOD2, TMEM138, DNAH14, AP2A1, SYMPK, NPPC, SLC38A3, PARK7, SERPINB3, SERPINB4, LGALS16, GORAB, LARS1, SPON1,
TTLL1, PPFIBP1, MMP10, ZNF428, STRBP, OR2J3, AKR1E2, PPP1R3A, TRPC5OS, S1PR1, CHD1L, MBD3L2, IGBP1, CCDC18, SLC45A2, LINC02268, PARP9, FBXO16, ARL13A, GPR22, AMBP, UEVLD, CD69, MISFA, WFDC6,
FAM110A, MGAM, EXOSC8, OR5H14, RNF19A, TTC1, MOGAT3, IGFL2, HLA-DRA, CDRT15L2, MDFIC, MTMR6, TMPRSS3, PPIAP39, DGKQ, PRR5-ARHGAP8, IDUA, HYAL4, TEX47, CCR2, NAALADL2, OR2A7, SECISBP2L, IDO2, CCDC192,
OR2B8, ZNF275, SLC2A9, TSLIG3A, KCTD3, TMEM139, OR1C1, GUF1, PCDHGC4, SMR3B, BOD1L2, CCR6, SMIM19, PSKH1, UBR2, CA3, CLCF1, MARCHF7, ELOB, USO1, SHPRH, MRPL43, PNKD, HPSE, NRROS,
PIGX, TMEM126A, EPHB1, LRRC43, AGAP4, GIMAP5, OR5AP2, BCL2L15, PIGC, PCSK2, ITM2A, ETF1, CCDC169-SOHLH2, TMLHE, ADAMTS6, FBXO21, HRNR, BAZ2B, CST7, TNFAIP6, TMSB15C, LURAP1L, PLCG2, KLRC4-KLRK1, SLC46A3,
PTPMT1, ARHGEF33, DSC3, DIPK2B, TMPRSS11B, STARD6, FBP1, TECTB, VCX, TRIM59, UBE2E3, ZNF24, FKBP7, ACTMAP, ABCB5, POLR1B, OR10A7, CMA1, PXYLP1, COL4A1, PCDHA13, LEAP2, KIF24, OR9A2, SPATA21,
DCTN1, DEF8, RIMKLB, PF4V1, DEFB104B, PRPSAP2, QPCT, OR4F29, OR4F21, IQCJ, OR4F16, HRH4, PTPRC, TRIM67, ALX1, TMEM94, CAMKMT, PREPL, NUP205, PLSCR5, RGS21, RHOB, AMER2, PRR5, OR10H4,
MTRFR, DEFA3, UGT2B10, MICAL3, TOE1, STX19, OR14J1, DYNLT1, CCL16, SYTL3, LHX6, CEP85L, CKAP2L, SLC60A2, NUTM2G, RUNX2, OR13G1, EDC4, TGM7, GYPC, MAP7D1, TTK, PRKAR2B, PRPF38B, CSNK2A3,
DEFB106B, PCDHA4, OR10C1, CLDN12, USP30, ZFY, GBA3, CDC42SE2, GREM2, KRTAP15-1, MUC7, SPATA31A1, TRPM6, SPATA31A7, SPATA31A5, SPATA31A6, LIPN, TMEM239, GKN1, ZNF397, OR5H1, KRT33A, DEFB135, FGB, ZNF154,
DET1, HMGCR, SPINDOC, OR10W1, TCHH, TLR8, RNASE6, NKTR, OR5H6, HGD, CHURC1-FNTB, KCTD4, ZNF521, RBMS3, HNRNPC, SLC13A1, MECR, BOD1, MED13, CASP4, TMPRSS5, CALCB, DRC10, FXYD1, MYLK3,
CTAGE15, OR51V1, CYP2E1, HSH2D, RHNO1, CTNNA2, ASCC1, CD163L1, OR51G1, HRH2, OR4K14, SLC17A6, TTC39C, SHOC2, CD53, RPL31, COX18, ID3, GRID2, TRAPPC2L, HSPB6, SF3B5, PNKP, TIRAP, RBM15,
GZMA, OR5D18, ZNF17, PEX11G, TRMT2A, PSTPIP1, HBS1L, BLID, PIK3CG, TOR1AIP1, CCDC82, KYNU, CNN1, JRKL, UBE2Q2, CLIC6, OR2T10, PRNP, ANKRD37, FRMPD2, SGTB, EFTUD2, KRT26, POLR2E, DNASE2B,
CHST2, DDN, DEFA4, CRISPLD1, EYA3, ESCO2, WDR12, C1QBP, ABHD5, PRB3, ZNF91, SHROOM3, PPOX, SLC25A21, PTPRQ, MYO1A, FMN2, PTTG2, BLM, CWF19L2, ASB12, DNAAF19, STATH, PHF20L1, ADGRG1,
RTL8C, ZNF566, TAAR6, SLCO1A2, SYAP1, HACD4, RASSF3, NLRP10, CPNE6, ZNF396, PJA2, INPP1, GALNT15, NKD2, GPAT2, IFNA7, IFNA10, ADNP, KIF2B, DNAL1, SSU72L1, SSU72L4, PTAR1, ZNF705B, SS18L2,
MARCHF2, TRAPPC8, XPO7, EID1, CCDC27, OOEP, DRICH1, XAGE2, DNAAF4, DPT, SLC22A5, PRPS2, NDUFS6, ZNF772, GALNT2, GABRA2, TAB2, NHSL2, IQGAP1, DCLRE1B, DOK5, SYNE4, RAI1, PWP1, PARVG,
GUCA1ANB-GUCA1A, DDX49, PARVB, FAM13C, TAC1, SMTN, OR13H1, CHCHD4, PPL, CREB3L1, PRR15L, NEURL1B, GPT, TVP23B, DDX43, MASTL, UCN2, AASDH, EYA1, ANKRD13A, RXFP1, LSM6, TYRP1, POLR2M, SHISAL2B,
MRPS18B, PNPLA7, UNC5CL, MUS81, NPIPB6, OTOR, FAM177B, IL22, CGGBP1, OR2T27, SRFBP1, GLYATL1B, KBTBD6, TOR3A, LRIT1, ARMC12, CFC1, GK2, POLR3G, HAT1, HOGA1, ABCC2, G6PC1, TFPT, VCAN,
CLEC9A, EIF2S2, SUPV3L1, PRKD3, S100A9, LMBR1, EIF3I, ABCB4, KRTAP5-11, PCDHA3, IFIT3, DNAJB6, DMRTA1, DEFB109B, POSTN, USP26, OR2T33, OR10H2, ANKRD36, SLC7A2, AASDHPPT, OVOL2, OR4M2B, MAP1B, MFSD11,
CPNE1, MYOF, SPART, CBR4, ANKRD45, OIT3, GSTO1, MRPL9, HECW1, ZNF260, VCL, SCYGR6, LSMEM2, GSTK1, GNRH1, EBPL, DDX6, PSMA2, OR52L1, RAB9B, OBP2A, PCNX1, TTC32, LCE2D, RPS20,
PISD, XTBD1, NUDT4, DNAH17, STK4, DHX29, MIER3, PIK3C3, MTREX, LRRC8C-DT, CAPZA2, TEX19, STAM2, ARPP19, DPYD, KLHDC8A, PMEL, FOLR2, FRA10AC1, NIPAL1, PRDX1, PRDM11, DMAC1, IL33, ZNG1F,
IL15, CHMP2A, CHST4, RABEPK, HIKESHI, ANKRD7, IL23A, ODF4, ZNF23, SLC48A1, SEC24C, BPY2B, OR2AE1, BPY2, SLF2, CAMSAP1, VPS25, SLFN12, KDM4C, PET117, CXCL17, IFT54, SCD5, ZC2HC1A, GNB2,
INTS9, TRPM8, RPRD2, VWA3B, SLCO1C1, TMED7, TMEM207, SCD, EQTN, FDXACB1, SEC61A1, LCE1E, TCP11X2, KCNH7, ITGB5, TPH2, BTAF1, VDAC2, POU2AF2, SPAAR, MIURF, PTN, ZNF418, BEND5, DEFB107A,
PIK3R3, SORD, RBM33-DT, SPATA31G1, OR4S2, TIAM1, OXA1L, WRAP53, PCNP, ZACN, SEH1L, MRPS31, FMO4, MTRES1, SPRR4, OR7A17, ZNF791, TMEM244, ZNF821, KTN1, CKMT1A, CKMT1B, OR14I1, MCTS2, IDI1,
DEFB134, MEX3C, PROX2, CCDC70, OSCAR, PCDHGA6, PPP1R7, NDUFA3, ZFP28, DSG1, CCDC91, DPY19L4, TOX4, LYVE1, FAXDC2, CT47C1, PAIP2B, ERVH48-1, RALGPS2, OR7D2, LIN9, BHMT2, ARF5, CLEC18B, VPS45,
INO80C, ADGRL4, CFAP126, HLA-DQA2, TPST2, NREP, MYCN, GARIN4, OSER1, IL6, TBCC, RNASE3, UBE2V2, RBM23, POLH, ABCF3, SEC23B, RHOF, DNAJC8, ATP5F1B, RGS18, TRABD2A, CRHR2, CLDND1, CPA4,
OAZ2, RESP18, PAQR5, SYS1, OR10AC1, RHOXF1, NUBP2, PDZK1IP1, GPBAR1, TAF3, TPPP2, IFNAR2, OR1N2, HSD3B1, KHNYN, AAR2, CCT6A, TLR1, TLR6, PSPH, ANKS4B, ZFYVE27, ZSCAN26, CD276, HHLA2,
OR51A4, ZNF701, TIGIT, CORT, ARHGEF7, ALDH1B1, OR1J1, GPRC5B, SLC6A6, TMED7-TICAM2, SYT12, BZW1, ASS1, CD44, SERPINB11, PRRG4, PCDHGA2, KRT15, DYRK1B, RAD23A, ECI1, DEFB126, MTHFD2, PARD3, TRIP11,
MAGEA2B, MBOAT7, NPB, BRCA2, STK11IP, ZNF697, SNAP23, ZNF106, SBDS, CPEB3, CHMP4B, SYNGR4, LMOD3, SLC29A3, RPIA, ACY3, TMEM143, OLFM4, EIF2AK3, NDUFV1, MARCHF5, ATP6V0B, NBEAL1, NEUROG3, CFAP20,
RNF144B, DNASE1, AQP8, FAAH2, OR2AG2, MRPL36, NCLN, OTOP3, TRDMT1, EFEMP2, PCDHGA11, GPNMB, EIF5, PDPN, NKX2-8, CLIP3, MTUS2, OR4B1, PIK3R6, REPIN1, NUDT13, SH3RF2, SLC9C1, DDO, ASF1B,
DEFB103B, COX7B, CMAS, MPDU1, ACOT13, TDP2, SLC6A15, FAM117A, ADAM20, TMCO5A, PLK4, PAPPA2, TAF12, FAM86B2, FAM86B1, AADACL3, EEF2KMT, PFKFB1, SEMA6A, CCDC181, ASIC3, MMP26, DNMT3B, MSX1, FLAD1,
CXCL1, BCL2L2-PABPN1, CCDC163, TMEM140, TMEM225, SEC24A, FBLIM1, NFATC3, FBXO39, CD9, SOAT2, HUS1, GSDME, PPFIA4, NMT1, RRP15, PCGF5, MCM5, DUXA, CREBRF, SPIC, OR9A4, INS-IGF2, INS, PSENEN,
LY6G6C, LGMN, CHCHD5, MRPL55, PDIA3, STK24, FOXD4L1, ANAPC10, MIGA2, PCDHGB5, CLN5, MAD2L2, RTN4RL2, OR10P1, WWP1, FOXE3, KLF7, MAGED2, NDUFA6, NTRK2, CASP14, RSBN1L, CALHM4, CSP2, SERPINB5,
DCP2, CSRNP1, EFCAB5, OR5B17, MIA3, UCHL1, RNF214, NLN, DNAJC30, SF3B4, GRAMD1B, AVPR1B, OR4D1, FAAP24, SPATA31E1, CDC42, LNX1, PLCXD2, NSF, A2M, SUCNR1, TMEM69, AP3M1, GOLT1A, AK1,
STYXL1, KANSL1, GRPR, IL36G, CNOT6, MACIR, PCDHGA7, CDK9, OR52W1, CSF1, LRRC49, ACTL8, BABAM2, CNTN2, PRSS8, MED12L, DDX3Y, ABCE1, ROBO1, RPSA, TPI1, AGAP3, KRI1, DPM3, FAF2,
DTX3L, CD160, ACD, TK1, C1D, EGFL7, MBNL2, SPMIP7, G0S2, LONP1, PDE8B, CACNG5, SDHAF3, TRIM6-TRIM34, CT45A5, XIAP, ZNF827, TRMU, CHGA, KDM4A, ERVV-1, DHRS11, AP2A2, SRRM1, DYTN,
NLRP11, MAGOHB, SPDYE11, FBXO4, KLF11, SPDYE17, SPDYE12, FAM151B, CTAGE8, EFHD2, GANC, PAAF1, FFAR1, MAP1S, ANTXRL, ADAD1, CD19, ZNF526, CD200R1, PSMD2, IL13RA1, PTCD1, MDH2, ATP5MF, ATP5MF-PTCD1,
CFAP44, TIGD6, OR10J4, CCDC28B, FBF1, LMBRD1, DOCK3, RABGGTB, MIMS1, RNMT, CNTFR, MYBPH, IL37, ATF5, RPS2, FPR2, ADAR, TBC1D3B, WASHC2A, WASHC2C, CLEC4F, CNFN, RPP38, MOCS1, OR2A1,
ZNF229, GABRR1, SLC5A1, DCAF8, CARD9, TRIM35, PTK2B, LINC02893, ZNF416, CILP, SRMS, ZNF133, REM2, TNFSF15, SPDYE3, RANBP2, AIM2, OR4K3, ABCG5, EXOC3L4, PRR20E, MAPRE2
